core promoter sequence-specific DNA binding
Macaca mulatta, Gene Ontology annotations

Binding to a sequence of DNA that is part of a core promoter region. The core promoter is composed of the transcription start site and binding sites for the RNA polymerase and the basal transcription machinery. The transcribed region might be described as a gene, cistron, or operon.

Identifier: GO:0001046
Parent terms: is a transcription cis-regulatory region binding
Child terms with annotated genes: RNA polymerase II core promoter sequence-specific DNA binding (19); RNA polymerase I core promoter sequence-specific DNA binding (7)
Aspect: molecular function
Evidence codes: IBA biological aspect of ancestor; IEA electronic annotation

Genes annotated directly (3):
- TAF4 (TATA-box binding protein associated factor 4): contributes to, IEA
- DRAP1 (DR1 associated protein 1): enables, IBA
- SNAPC3 (small nuclear RNA activating complex polypeptide 3): contributes to, IBA

Genes annotated directly: enables, IEA (14):
- AGO2 (argonaute RISC catalytic component 2)
- FOXP1 (forkhead box P1)
- TBP (TATA-box binding protein)
- NR3C1 (nuclear receptor subfamily 3 group C member 1)
- ZNF143 (zinc finger protein 143)
- ZBTB17 (zinc finger and BTB domain containing 17)
- AGO1 (argonaute RISC component 1)
- TP53 (tumor protein p53)
- MMP12 (matrix metallopeptidase 12)
- THAP11 (THAP domain containing 11)
- KLF10 (KLF transcription factor 10)
- MYC (MYC proto-oncogene, bHLH transcription factor)
- POLR2A (RNA polymerase II subunit A)
- NPM1 (nucleophosmin 1)

Further genes annotated to more specific terms (24):
AR CEBPB EZH2 FOS GBX2 GTF2A1 GTF2A1L GTF2B H2AZ1 PAX6 POU2F1 RELA REST RFX7 RRN3 RUVBL2 SMARCA4 SMARCB1 STAT1 TAF1 TAF1B TAF1C TBPL1 UBTF
